Set: Plasma cell_Breast_Human
Species: Homo sapiens
Database: Harmonizome dataset CellMarker Gene-Cell Type Associations
Description: Plasma cell cell from Breast tissue from Human (CL_0000786) (CellMarker)
Set type: cell type
Association: gene-cell type associations by data aggregation
Measurement: association by data aggregation

Genes (10):
CD79A, IGHG1, IGHG2, IGHG4, IGKC, JCHAIN, LAPTM5, PTPRC, SDC1, VIM
